# protein localization to medial cortex

Organism: Aspergillus nidulans FGSC A4
Source: Gene Ontology annotations
Aspect: biological process
Evidence codes: IEA electronic annotation

A process in which a protein is transported to, or maintained in, the medial cortex.

Genes annotated directly (1):
- hymA (Mo25 family protein hymA): involved in, IEA

Identifier: GO:0071574
Synonyms: protein localisation to medial cortex
Parent terms: is a protein localization to cell cortex; is a protein localization to cell division site
